ICD10:M7
Homo sapiens, DISEASES (Jensen lab), knowledge channel; confidence from 1 to 5

Genes annotated directly: confidence 5, MedlinePlus (5):
ADRB2 COMT HTR2A SLC6A4 TAAR1
